GO term: catalase activity
Species: Bos taurus
Database: Gene Ontology annotations
Description: Catalysis of the reaction: 2 H2O2 = O2 + 2 H2O.
Identifier: GO:0004096
Synonyms: catalase reaction
Parent terms: is a peroxidase activity
Aspect: molecular function
Evidence codes: EXP inferred from experiment; IBA biological aspect of ancestor; IDA direct assay; IEA electronic annotation

Genes annotated directly (2):
- CAT (catalase): enables, EXP PMID:10691967; IDA PMID:6946424; IEA; IBA
- GPX7 (glutathione peroxidase 7): enables, IEA

Complexes and other annotated entities (1):
- Catalase complex: enables, IDA PMID:11742121
